cuprous ion binding
Sus scrofa, Gene Ontology annotations

Binding to a cuprous ion, copper(1+).

Identifier: GO:1903136
Synonyms: copper(1+) binding; Cu(+) binding; Cu(I) binding
Parent terms: is a copper ion binding
Aspect: molecular function
Evidence codes: IBA biological aspect of ancestor; IEA electronic annotation

Genes annotated directly (3):
- PRNP (prion protein): enables, IEA
- SNCA (synuclein alpha): enables, IEA; IBA
- SNCG (synuclein gamma): enables, IBA
